Organism: Gallus gallus
Source: Gene Ontology annotations
Aspect: biological process
Evidence codes: IEA electronic annotation

Genes annotated directly (2):
- NGFR (nerve growth factor receptor): involved in, IEA
- NKX3-1 (NK3 homeobox 1): involved in, IEA

Further genes annotated to more specific terms (3):
BMPR1A, DLL4, RBPJ

GO term: dorsal aorta development
The progression of the dorsal aorta over time, from its initial formation to the mature structure. The dorsal aorta is a blood vessel in a single-pass circulatory system that carries oxygenated blood from the gills to the rest of the body. In a single-pass circulatory system blood passes once through the heart to supply the body once.
Identifier: GO:0035907
Parent terms: is a aorta development
Child terms with annotated genes: dorsal aorta morphogenesis (3)
